Bowen-Conradi syndrome
Mus musculus, Rat Genome Database disease ontology annotations

A syndrome that is characterized by growth delays, failure to thrive and malformations of the head and face that results in infantile death, has material basis in homozygous mutation in the EMG1 gene on chromosome 12p13.

Identifier: DOID:0050684
Synonyms: Bowen-Conradi Hutterite syndrome; Bowen Hutterite syndrome; BWCNS
Parent terms: is a autosomal recessive disease; is a syndrome; is a Fetal Growth Retardation; is a Psychomotor Disorders
Evidence codes: IAGP association of genotype and phenotype; ISO sequence orthology

Genes annotated directly (1):
- Emg1 (EMG1 N1-specific pseudouridine methyltransferase): IAGP from MouseDO; ISO from CTD; ISO from ClinVar; 1 more
